tube morphogenesis variant
Caenorhabditis elegans, WormBase phenotype annotations

Variations in the process by which the anatomical structures of a tube are generated and organized, compared to control. Morphogenesis pertains to the creation of form or shape.

Identifier: WBPhenotype:0001848
Parent terms: is a organ system development variant

Genes whose perturbation gives this phenotype (1):
- unc-40 (Netrin receptor unc-40): (allele) WBPaper00033081
